# T cell proliferation involved in immune response

Organism: Sus scrofa
Source: Gene Ontology annotations
Aspect: biological process
Evidence codes: IBA biological aspect of ancestor; IEA electronic annotation

The expansion of a T cell population by cell division as part of an immune response.

Genes annotated directly (1):
- TNFSF18 (TNF superfamily member 18): involved in, IEA; IBA

Identifier: GO:0002309
Parent terms: is a T cell activation involved in immune response; is a T cell proliferation
